Gene list: GOBP_FUSION_OF_SPERM_TO_EGG_PLASMA_MEMBRANE_INVOLVED_IN_SINGLE_FERTILIZATION
Species: Homo sapiens
Database: MSigDB 2026.2.Hs, GO biological process
Description: fusion of sperm to egg plasma membrane involved in single fertilization
Exact source: GO:0007342

Members (27):
- SPACA3 (sperm acrosome associated 3)
- DCST2 (DC-STAMP domain containing 2)
- SPESP1 (sperm equatorial segment protein 1)
- SPAM1 (sperm adhesion molecule 1)
- LYZL4 (lysozyme like 4)
- SERPINA5 (serpin family A member 5)
- IZUMO1 (izumo sperm-oocyte fusion 1)
- CD9 (CD9 molecule)
- FIMP1 (fertilization-influencing membrane protein 1)
- SPACA5 (sperm acrosome associated 5)
- GLIPR1L1 (GLIPR1 like 1)
- SPACA5B (sperm acrosome associated 5B)
- IZUMO1R (IZUMO1 receptor, JUNO)
- FREY1 (Frey regulator of sperm-oocyte fusion 1)
- NOX5 (NADPH oxidase 5)
- SOFU1 (sperm-oocyte fusion factor 1)
- ADAM2 (ADAM metallopeptidase domain 2)
- CRISP1 (cysteine rich secretory protein 1)
- WDR54 (WD repeat domain 54)
- SPPL2C (signal peptide peptidase like 2C)
- SPATA46 (spermatogenesis associated 46)
- ROPN1B (rhophilin associated tail protein 1B)
- TMEM95 (transmembrane protein 95)
- DCST1 (DC-STAMP domain containing 1)
- SPACA6 (sperm acrosome associated 6)
- LYZL6 (lysozyme like 6)
- EQTN (equatorin)
